Gene list: BL2845 (MED27)
Species: Homo sapiens
Database: Harmonizome dataset NURSA Protein Complexes
Set type: protein complex
Association: protein-protein complex associations by identification of protein in complex recovered using IP-MS
Measurement: protein complex by immuno-precipitation followed by mass spectrometry

Genes (154):
ACTG1, ACTG2, ANLN, API5, ARFGAP2, ARHGEF2, C4B, CARMIL2, CCAR1, CCAR2, CCT2, CCT3, CCT7, CHERP, CLIP1, CNOT1, COIL, CUL2, DBT, DDX17, DDX19A, DDX39A, DDX3Y, DDX46, DDX5,
DDX52, DLAT, DLD, DLST, DNM2, DNM3, DSP, ECT2, EEF1A1, EEF1D, EFTUD2, EIF4A1, EIF4A2, EIF4A3, EIF4G1, ETS2, FAM161A, FIP1L1, FNBP4, GALR3, GCN1, GTF2I, GTF2IRD1, GTF2IRD2B, GTF3C1,
GTF3C4, GTF3C5, GTSE1, HCFC1, HDAC1, HDLBP, HELLS, HLTF, HNRNPH1, HNRNPK, HNRNPLL, HNRNPM, HNRNPU, HSP90AA1, HSP90AB1, HSPA1B, HSPA2, HSPA5, HSPA6, HSPA8, HSPD1, IQGAP1, KATNIP, KIF14, KIF23,
KIF2C, KIFC1, LMNA, MAD1L1, MATR3, MSH6, NDRG1, NONO, NUMA1, OGDH, PARP1, PAXIP1, PCBP1, PCBP2, PCBP3, PCMTD1, PDCD10, PDCD6IP, PDHX, PHC3, PHF8, PIAS1, PLEKHA5, POLR1A, POLR1C,
POLR1G, PRPF40A, PTBP1, PUF60, PUM1, RACGAP1, RAD21, RAD50, RAD51AP1, RAVER1, RBBP5, RBM10, RBM17, RBM39, RFC1, RFC2, RFC3, RFC4, RFC5, RIF1, RPA1, RPRD2, RXRB, SCAF4, SEPTIN2,
SFPQ, SKIC2, SMARCB1, SMARCC2, SPACA7, STAT5B, SYMPK, SYNRG, TARDBP, TCOF1, TOP2A, TRIM28, TRIP13, TUBA1C, TUBA3E, TUBB, TUBB2A, TUBB4B, TUBB6, TUBB7P, U2AF2, UBA52, WAPL, WDR5, WRNIP1,
WTAP, XPO1, YY1, ZNF148
